GO term: flap endonuclease activity
Species: Danio rerio
Database: Gene Ontology annotations
Description: Catalysis of the cleavage of a flap structure in DNA, but not other DNA structures; processes the ends of Okazaki fragments in lagging strand DNA synthesis.
Identifier: GO:0048256
Parent terms: is a DNA endonuclease activity; is a hydrolase activity, acting on ester bonds
Child terms with annotated genes: 5'-flap endonuclease activity (6)
Aspect: molecular function
Evidence codes: ISS sequence or structural similarity

Genes annotated directly (1):
- exo1 (exonuclease 1): enables, ISS

Further genes annotated to more specific terms (5):
dna2 fan1 fen1 slx1b zgc:110269
